ERBB3:ERBB2 complex
Gallus gallus, Gene Ontology annotations

A heterodimeric complex between the tyrosine kinase receptor ERBB2 and a ligand-activated receptor ERBB3. ERBB2, which does not bind any known ligand, is activated through formation of a heterodimer with another ligand-activated ERBB family member such as ERBB3.

Identifier: GO:0038143
Parent terms: is a plasma membrane signaling receptor complex
Aspect: cellular component
Evidence codes: IEA electronic annotation

Genes annotated directly (2):
- ERBB2 (erb-b2 receptor tyrosine kinase 2): part of, IEA
- ERBB3 (erb-b2 receptor tyrosine kinase 3): part of, IEA
